Organism: Macaca mulatta
Source: Gene Ontology annotations
Aspect: biological process
Evidence codes: IEA electronic annotation

Genes annotated directly (2):
- TRMT10C (tRNA methyltransferase 10C, mitochondrial RNase P subunit): involved in, IEA
- PNPT1 (polyribonucleotide nucleotidyltransferase 1): involved in, IEA

Further genes annotated to more specific terms (2):
HSD17B10, PRORP

GO term: mitochondrial RNA 5'-end processing
Any process involved in forming the mature 5' end of an RNA molecule transcribed from a mitochondrial genome; occurs in the mitochondrion.
Identifier: GO:0000964
Parent terms: is a mitochondrial RNA processing; is a RNA 5'-end processing
Child terms with annotated genes: mitochondrial tRNA 5'-end processing (3)
